# Leukocyte Adhesion Deficiency, Type III

Organism: Homo sapiens
Source: DisGeNET, all sources
Class: Disease or Syndrome

Score 0.3 or more (1):
- FERMT3 (FERM domain containing kindlin 3)

Score 0.1 to 0.3 (1):
RASGRP2

Score below 0.1, mostly text-mined (5):
- ITGB2 (integrin subunit beta 2)
- DLD (dihydrolipoamide dehydrogenase)
- ITGAL (integrin subunit alpha L)
- LAD1 (ladinin 1)
- NRXN2 (neurexin 2)

UMLS: C2748536
